Organism: Caenorhabditis elegans
Source: WormEnrichr library GO Biological Process AutoRIF Predicted zscore
Set type: genes predicted for the term from their co-expression with genes already linked to it

Genes (200):
aat-5, abts-3, acy-2, aex-3, aexr-3, amt-3, apt-9, arcp-1, arrd-17, arrd-6, avr-14, bug-1, C03H5.6, C26D10.6, cab-1, cah-2, cah-6, cal-4, camt-1, ccb-1, cdka-1, cest-19, cha-1, cho-1, ckr-2,
clh-2, clip-1, cmk-1, cpna-5, daf-37, daf-5, dgk-1, dgk-3, dgk-5, DH11.5, dmsr-1, dmsr-8, dop-1, dop-2, dop-3, dop-5, drn-1, dyn-1, eat-4, egl-2, egl-21, egl-8, exp-2, F10E7.9, F19C6.3,
F20D6.8, F21D12.3, F28E10.1, F32B5.7, F54C9.7, F54E4.3, F54G2.1, flp-1, flp-18, flp-9, fmil-1, frm-8, frpr-9, gar-1, gar-2, gbb-1, gbb-2, glb-24, glb-25, glc-3, glr-5, gnrr-4, gpa-7, gpcp-1, H01G02.3,
H10E21.5, hif-1, ida-1, ilcr-1, inx-1, jip-1, jnk-1, K02F2.5, K05F1.6, K09E4.4, kcc-2, kcnl-1, kcnl-2, kcnl-3, kin-1, kvs-3, lec-3, lev-10, lgc-39, lgc-46, lgc-56, lgc-58, lge-1, lim-9, madd-4,
marc-5, mec-1, mfsd-6, mgl-3, mpz-1, nanp-1, nca-2, ncx-4, nep-11, nep-21, nep-26, nhr-1, nlp-13, nlp-14, nlp-18, nlp-8, npr-16, npr-18, npr-2, npr-3, npr-7, nrsn-1, nrx-1, nssp-70, olrn-1,
pde-1, pde-3, pde-4, pdf-1, pdfr-1, pghm-1, pitp-1, plc-1, pll-1, prhg-1, ptl-1, qui-1, rab-3, rbf-1, rga-6, rgs-6, rimb-1, rpy-1, sad-1, sbt-1, scd-2, seb-3, shk-1, shl-1, sipa-1,
slo-2, snt-1, snt-3, snt-4, sol-1, srsy-2, ssr-2, sue-1, sul-2, syd-1, T12A7.2, T28D6.5, tag-180, tax-6, tbc-16, tbc-8, tom-1, tpa-1, trk-1, trp-2, twk-17, twk-2, twk-43, tyra-3, ubc-17,
unc-1, unc-10, unc-103, unc-104, unc-13, unc-14, unc-17, unc-18, unc-2, unc-25, unc-36, unc-41, unc-43, unc-58, unc-7, unc-77, unc-79, unc-80, unc-9, VM106R.1, W05H12.1, Y54G2A.26, ZC581.9, zig-5, ZK265.7

Set: glutamate receptor signaling pathway (GO:0007215)
